# pneumocystosis

Organism: Homo sapiens
Source: Harmonizome dataset DISEASES Text-mining Gene-Disease Association Evidence Scores
Set type: disease
Association: gene-disease associations from automated text-mining of biomedical literature
Measurement: association by text-mining

An opportunistic mycosis that is located_in lungs, but can also occur in eyes, ears, skin, thyroid, pituitary, palate, parathyroid, esophagus, pleura, heart, liver, spleen, small intestine, adrenals, kidneys, bone marrow, and lymph nodes, has_material_basis_in Pneumocystis jirovecii that effects interstitial and alveolar tissues and has_symptom nonproductive cough, has_symptom shortness of breath, and has_symptom fever. (Human Disease Ontology, DOID_11339)

Genes (86):
CD4 DHPS DHFR ALB GYPA SFTPD MUC1 CD40LG IPPK TBC1D23 COL21A1 ODC1 IPMK TNF CARTPT CD79A ACTG1 PKIB LDHD POLR3G EDAR CARD11 SLC46A1 ERAS RSAD2
ISYNA1 CCRL2 INPP5B B2M UQCRFS1 IVD TSNAX TNFRSF1B CXCL8 CXCR6 CCR8 NAT2 G6PD CLEC7A IL1B SNRNP40 ICOS CRP SPATA21 F8 CD19 POMC CD52 CPM TRIM37
IGLV9-49 OAZ1 SPR NDUFS3 NPRL3 CCR5 MRC1 CALM3 CALM2 CSF2 CALM1 SEBOX ASPRV1 SOD2 XRCC5 CD276 SERPINB3 LITAF GH2 RETNLB PER1 SRGN CABIN1 FOXN1 PSAT1
SPI1 CAND2 CARD9 ALPG MPO ALPP ALPL TUB OR6B2 B4GALNT2 ST8SIA2
